Organism: Mus musculus (genes given as human orthologs)
Source: Harmonizome dataset Allen Brain Atlas Adult Mouse Brain Tissue Gene Expression Profiles
Set type: tissue
Association: gene-tissue associations by differential expression of gene across tissues
Measurement: gene expression by in situ hybridization

High expression (415):
CAMKK1, ELK1, PCGF6, RPL22, CTTN, NMT1, IL1R1, TNRC6C, GABRB3, PPFIA2, PCDH20, CPOX, QRICH1, IQGAP2, TFIP11, DHX33, SIPA1L3, TOMM34, STIM2, GRIN2A, MMD2, ARHGEF25, ARL15, EPHA7, ABI1,
RLF, EHD3, SPINK8, ORAI2, KCNJ6, ARHGAP39, FAAH, SH3GL1, CLOCK, RAB3IP, ELFN2, CLSTN2, CRLF1, SLC9A2, GALNT17, WASF1, CSTF2T, AGO1, RBM22, LRRN2, MFAP3, CDH9, BTBD9, RCHY1, FYN,
HNRNPAB, ACTR3, PKP2, ANXA11, GSE1, CCBE1, SLC36A2, CACNG8, SLC4A7, AKT3, SLC26A4, SPNS2, MINDY3, NSMCE3, CNKSR2, FLAD1, RAB8B, ARPC5, PORCN, KLK8, C2CD5, TASOR, COX20, ARHGEF26, PIP5K1B,
SH3BP5, HEBP1, SHISA6, SLC39A6, GPR161, LCT, FIBCD1, PABPC1, TDO2, EIF4A1, KSR1, DSP, KCTD4, NSD3, RPL7, FOXK1, IPPK, TLE1, ATP6V1D, KBTBD7, AK4, FBXO34, GNAQ, MRTFA, GNG10,
GMPPA, MTMR1, NFIB, DOCK4, TNFRSF25, NR4A3, NR3C2, RAPGEF2, EPHA4, NAA35, PIK3R2, TAOK1, SMOC2, RIPOR1, RGS14, UNC5A, CDC26, KIF1C, MRPL11, KLF13, FAM220A, CHRD, ABHD17C, TGFB2, NRP1,
CCDC85A, SMAD3, CNIH2, MMD, FOXG1, NCOR1, CAMTA2, PRRC1, HDAC1, ZDHHC23, PLPPR4, ARPC2, BRAF, EIF3E, ZEB2, CDC42SE2, PRKAG2, CLVS2, SEMA3E, KCTD13, SKIC8, ABCE1, H2BC4, GLIS3, MICAL2,
MAPK7, SNX2, DDHD2, PAQR9, AK5, GABRA5, SLC44A5, COQ8A, ERN2, FBXW11, PLEKHA2, ZNF277, SEPTIN9, EDEM2, COG4, BORCS5, RNF182, LATS2, RBM15, SNRNP40, PLEKHG5, NEUROD6, TELO2, NBEA, PYGO1,
RNF19A, ACAP2, RRAS2, PIP5K1A, PARP1, ATP13A3, CERS6, MPV17, AHCYL2, CERS1, ARF3, LGI1, MAS1, CHTF8, DLAT, DARS1, CAMK1D, ZER1, IP6K1, ISLR2, DPH1, PSMA1, GABRA2, KIAA1191, GRIA1,
SLIT3, TAB2, NCOR2, SSTR4, TUBGCP2, MRPL53, KIFBP, NUMBL, CBLB, RPS14, MTMR12, UBE2G2, SORBS1, SF3B3, KCTD12, TNR, TCP11L2, RFX3, MYCL, RHOB, CSNK1A1, JPH1, LPL, KCTD6, AMER3,
BMS1, DSCAML1, TIPE3, WBP11, FBXW4, SERTM1, SLC35F3, PFN1, FOXN2, C1QL2, CPSF6, CDK14, LRFN2, DAPK1, KPNA3, SPATA2, U2AF2, MYO5B, SRSF6, KDM7A, NHSL1, FAT4, CD8A, CFP, ALAS1,
HTR4, SENP3, CYP7B1, NGF, ROGDI, SDCBP, PTPRG, KCNG3, NFKBIZ, POLR2G, OGFRL1, MRPL30, ITGA7, SP3, RHOT2, FAM32A, ACVR1, RAPGEF5, CRISPLD1, ADCY9, FBXO41, MATN2, DERL1, ZMYND11, EPN2,
SERBP1, RASL10A, SOWAHA, RNF114, NPY2R, ZBTB16, ECHDC2, TNIK, RAP2A, MSL2, GGA1, ELP2, BTBD3, PRDM5, SIRAL2, GOLGA2, TSC2, C21orf91, FER, EHD1, CTDNEP1, ZBTB20, CD40, DDN, CDK12,
VPS13C, DNAJA4, TOR1A, ROCK1, TIMM13, LRRTM4, CYS1, ASPHD2, THYN1, NCOA1, LYST, PGBD5, VWA3B, PFKL, RETREG2, PRKCA, RNF167, TM9SF3, ABI2, PDIA3, COMMD3, TRPC6, HABP2, UBE2E2, ULK4,
DLG4, RMND5B, THPO, BCL9, AUTS2, EXOC4, ZNF706, DIMT1, PRR29, SLC25A51, TFF1, KAT7, ATXN7L1, IPO11, GPD1, SCN3B, DYRK2, CRMP1, HNRNPK, KLHL3, TNKS2, CBL, GSPT1, VCF1, CUL9,
PTPRA, SUSD6, ERC2, BRD9, MTFR1L, SKIC2, GNPTAB, ARPC1A, RNF10, IFNGR2, ZRANB3, MIB1, RAB11FIP2, ADAM15, ZHX3, NOP58, KBTBD2, CADM2, MCU, TADA1, ALOX12B, CAMK2B, CRTC1, NPTX1, MAPK8IP2,
HARBI1, OTUB2, PCNX1, KLHL2, DHRS7B, PDCD4, EFNA3, HPCA, NSMF, PCDH19, ZFC3H1, NUP188, TMEM8B, YIPF1, WDR13, PPP1R10, IQCC, GALNT18, SRPK1, FKBP8, NOCT, HTR3A, DLG3, TPM3, FERRY3,
RPS15A, AHDC1, THBS3, VPS26C, HUNK, NME7, MED29, SSNA1, GLO1, DCTN2, GPKOW, MED13, ZNF189, ELMO2, GGT7

Low expression (301):
TAS2R41, JAM2, CCL1, MRGPRD, PLD1, MYRF, LY96, GRIA4, ZNF595, BHMT2, FKBP6, PBK, P2RY14, CTNNA3, LOC81691, OAS2, GPR153, PDE6D, MYH7, MICAL3, CRISP2, SESN3, DYNLT5, KLHL25, AANAT,
HHATL, KCNT1, TCF21, EPB41L3, APC2, GABRR1, GNAT2, CPA6, OGFOD3, CLDN7, RINL, CD48, LGR5, GPR156, ZDHHC19, CCNO, SLC40A1, GPR6, RTL8B, FBXO3, GIPC2, LIPT1, PAIP2B, FGF12, APP,
ZNF516, HIP1R, LIMS1, PTPRM, ITGA10, ERICH6, UGT2B17, DCT, RASSF2, SLC12A3, IFT27, PACC1, SPMIP9, SLCO1B3, LOC101929327, MEI1, ZSCAN10, HLX, MT-ND3, MAP6, DMRT3, MMP1, DENND2C, BPI, HOXC6,
ESYT1, ABCC12, PMCH, SAMD3, MYOT, BCL2, RIPPLY3, SCGB3A2, XPNPEP2, CDH7, RIMS2, ZBTB14, GHRH, BLVRA, OSER1, CYP39A1, SLC8A3, FLYWCH2, LIPE, DNLZ, MMP20, HOXD10, TTC39A, STXBP1, SPRYD7,
HNF1A, CER1, OR4K1, DMAC2, MACROH2A2, CUX2, ABCA2, CACNA2D2, IL1B, MAPK12, ITPR3, TPH1, VWA5B2, SPOCK2, HOXB13, PPP3R2, LHX9, ARHGEF15, XIAP, NOVA1, PODXL2, IFNAR1, CHD6, KIF5A, VPS37A,
SLC10A2, CHRM2, SLC9B2, RCAN2, FAM20C, IL36R, TAS2R46, OMG, WHRN, MMRN2, DHRS9, TNFRSF8, HSF4, YDJC, PRUNE2, NHERF2, NCAPG2, DDHD1, SCNN1G, PADI4, UTS2, LGMN, CNTFR, RND1, FLII,
FERMT3, HMGB4, GOLT1B, KRT26, SPP1, LPIN1, P2RY2, CNGB3, ALG14, ACLY, NPC1L1, SOX17, TPGS2, PKP1, TIMM22, TMEM185A, MAPK6, RRM1, ENTPD8, ALMS1, LRRC8A, ARRB1, GSTCD, COL16A1, PLCXD2,
POC1B, CEACAM1, FRS3, MAB21L1, HCRTR2, PIK3C2B, OTX1, TLR2, C1orf146, EVL, SACK1B, FNDC11, DNMBP, HACD4, ETNPPL, TMEM163, GPR55, GTF2IRD1, TBC1D4, CCR2, TTC29, NAP1L5, MYH14, GPX5, CCR3,
ASTN2, GOLGA4, SCRN1, KAZN, RORC, GLB1L, SDF2, SLC30A9, LOC100505478, SAMD4A, PTF1A, KYAT1, GMNN, DPYS, VEGFB, CASKIN2, NMUR1, HAGHL, SAMD11, UGT1A4, SIRT2, GPR141, SLC22A16, FIGN, TRAF5,
MBD3L1, ZNF385A, LANCL1, RDH12, TRIM66, ASB12, TFF3, SCN9A, PBX3, IRAK3, FXYD4, ARHGEF12, SPAG11B, UTRN, GALNT12, SLC5A12, IMMP2L, PRPF4, ADGRG2, ARL2, MYO10, VMO1, ADORA3, FAM209B, SCP2D1,
SNX8, NDN, WFDC5, DRC4, ERICH1, TMEM41B, SGSM1, NOC3L, FFAR2, RASA4, EGF, CAMSAP3, PNMA5, GUSB, SPACA4, CADM4, CATSPER2, FAM219B, SH2B2, ASB4, ANKFN1, MEFV, PLK4, BMX, EPO,
MARS1, AXDND1, PROKR2, CORO2A, CDHR3, NPHP3, TMEM207, KGD4, SLC6A18, KCNH2, ELAPOR2, POLK, JUND, NTRK2, SLC45A2, CDC42EP3, TUT4, CSN2, LRRC1, KREMEN2, DPP4, GBX2, EFNA5, BRCA1, SCAMP3,
NPFFR2

Set: Hippocampal region
